Gene list: histone methyltransferase activity
Species: Homo sapiens
Database: Harmonizome dataset GO Molecular Function Annotations 2023
Description: Catalysis of the reaction: S-adenosyl-L-methionine + histone = S-adenosyl-L-homocysteine + methyl-histone. Histone methylation generally occurs on either an arginine or lysine residue. (Gene Ontology, GO_0042054)
Link: http://amigo.geneontology.org/amigo/term/GO:0042054
Set type: molecular function
Association: gene-molecular function associations from curated gene annotations
Measurement: association by literature curation

Genes (20):
CARM1 DOT1L EED EZH2 KMT2C KMT2E KMT5A KMT5B NTMT1 PRDM13 PRMT1 PRMT2 PRMT5 PRMT6 PRMT7 PRMT8 SETD7 SMYD3 SUV39H1 SUZ12
